Phenotype: Abnormal hypothalamus physiology
Species: Homo sapiens
Database: Human Phenotype Ontology gene annotations
Description: An abnormal functionality of the hypothalamus.
Identifier: HP:0012285
Parent terms: is a Abnormality of the hypothalamus-pituitary axis; is a Abnormal diencephalon morphology; is a Abnormal nervous system physiology
Child terms with annotated genes: Gonadotropin-releasing hormone deficiency (22); Hypothalamic hypothyroidism (11); Hypothalamic luteinizing hormone-releasing hormone deficiency (5)

Genes with this phenotype in their diseases (30):
- SIX3 (SIX homeobox 3): Semilobar holoprosencephaly (ORPHA:220386, frequent); Midline interhemispheric variant of holoprosencephaly (ORPHA:93926, frequent); Lobar holoprosencephaly (ORPHA:93924, frequent); 1 more
- AKT1 (AKT serine/threonine kinase 1): Meningioma (ORPHA:2495, occasional)
- NF2 (NF2, moesin-ezrin-radixin like (MERLIN) tumor suppressor): Meningioma (ORPHA:2495, occasional)
- PIK3CA (phosphatidylinositol-4,5-bisphosphate 3-kinase catalytic subunit alpha): Meningioma (ORPHA:2495, occasional)
- GLI2 (GLI family zinc finger 2): Semilobar holoprosencephaly (ORPHA:220386, frequent); Midline interhemispheric variant of holoprosencephaly (ORPHA:93926, frequent); Lobar holoprosencephaly (ORPHA:93924, frequent); 1 more
- FOXH1 (forkhead box H1): Semilobar holoprosencephaly (ORPHA:220386, frequent); Midline interhemispheric variant of holoprosencephaly (ORPHA:93926, frequent); Lobar holoprosencephaly (ORPHA:93924, frequent); 1 more
- SUFU (SUFU negative regulator of hedgehog signaling): Meningioma (ORPHA:2495, occasional)
- DISP1 (dispatched RND transporter family member 1): Semilobar holoprosencephaly (ORPHA:220386, frequent); Midline interhemispheric variant of holoprosencephaly (ORPHA:93926, frequent); Lobar holoprosencephaly (ORPHA:93924, frequent); 1 more
- PDGFB (platelet derived growth factor subunit B): Meningioma (ORPHA:2495, occasional)
- TGIF1 (TGFB induced factor homeobox 1): Semilobar holoprosencephaly (ORPHA:220386, frequent); Midline interhemispheric variant of holoprosencephaly (ORPHA:93926, frequent); Lobar holoprosencephaly (ORPHA:93924, frequent); 1 more
- FGF8 (fibroblast growth factor 8): Semilobar holoprosencephaly (ORPHA:220386, frequent); Midline interhemispheric variant of holoprosencephaly (ORPHA:93926, frequent); Lobar holoprosencephaly (ORPHA:93924, frequent); 1 more
- SMO (smoothened, frizzled class receptor): Meningioma (ORPHA:2495, occasional)
- STIL (STIL centriolar assembly protein): Semilobar holoprosencephaly (ORPHA:220386, frequent); Midline interhemispheric variant of holoprosencephaly (ORPHA:93926, frequent); Lobar holoprosencephaly (ORPHA:93924, frequent); 1 more
- STAG2 (STAG2 cohesin complex component): Semilobar holoprosencephaly (ORPHA:220386, frequent); Alobar holoprosencephaly (ORPHA:93925, frequent)
- GAS1 (growth arrest specific 1): Semilobar holoprosencephaly (ORPHA:220386, frequent); Midline interhemispheric variant of holoprosencephaly (ORPHA:93926, frequent); Lobar holoprosencephaly (ORPHA:93924, frequent); 1 more
- CDON (cell adhesion associated, oncogene regulated): Semilobar holoprosencephaly (ORPHA:220386, frequent); Midline interhemispheric variant of holoprosencephaly (ORPHA:93926, frequent); Lobar holoprosencephaly (ORPHA:93924, frequent); 1 more
- PLCH1 (phospholipase C eta 1): Alobar holoprosencephaly (ORPHA:93925, frequent)
- PTCH1 (patched 1): Semilobar holoprosencephaly (ORPHA:220386, frequent); Midline interhemispheric variant of holoprosencephaly (ORPHA:93926, frequent); Lobar holoprosencephaly (ORPHA:93924, frequent); 1 more
- ZIC2 (Zic family zinc finger 2): Semilobar holoprosencephaly (ORPHA:220386, frequent); Midline interhemispheric variant of holoprosencephaly (ORPHA:93926, frequent); Lobar holoprosencephaly (ORPHA:93924, frequent); 1 more
- NODAL (nodal growth differentiation factor): Semilobar holoprosencephaly (ORPHA:220386, frequent); Midline interhemispheric variant of holoprosencephaly (ORPHA:93926, frequent); Lobar holoprosencephaly (ORPHA:93924, frequent); 1 more
- FGFR1 (fibroblast growth factor receptor 1): Semilobar holoprosencephaly (ORPHA:220386, frequent); Lobar holoprosencephaly (ORPHA:93924, frequent)
- SHH (sonic hedgehog signaling molecule): Semilobar holoprosencephaly (ORPHA:220386, frequent); Midline interhemispheric variant of holoprosencephaly (ORPHA:93926, frequent); Lobar holoprosencephaly (ORPHA:93924, frequent); 1 more
- DLL1 (delta like canonical Notch ligand 1): Semilobar holoprosencephaly (ORPHA:220386, frequent); Midline interhemispheric variant of holoprosencephaly (ORPHA:93926, frequent); Lobar holoprosencephaly (ORPHA:93924, frequent); 1 more
- CRIPTO (cripto, EGF-CFC family member): Semilobar holoprosencephaly (ORPHA:220386, frequent); Midline interhemispheric variant of holoprosencephaly (ORPHA:93926, frequent); Lobar holoprosencephaly (ORPHA:93924, frequent); 1 more
- SMARCE1 (SWI/SNF related BAF chromatin remodeling complex subunit E1): Meningioma (ORPHA:2495, occasional)
- SMC1A (structural maintenance of chromosomes 1A): Semilobar holoprosencephaly (ORPHA:220386, frequent)
- SMARCB1 (SWI/SNF related BAF chromatin remodeling complex subunit B1): Meningioma (ORPHA:2495, occasional)
- TERT (telomerase reverse transcriptase): Meningioma (ORPHA:2495, occasional)
- BAP1 (BRCA1 associated deubiquitinase 1): Meningioma (ORPHA:2495, occasional)
- TRAF7 (TNF receptor associated factor 7): Meningioma (ORPHA:2495, occasional)

Further genes annotated to more specific terms (25):
ANOS1, CCDC141, CHD7, DCC, DUSP6, EMX2, FEZF1, FGF17, FLRT3, HESX1, HS6ST1, IL17RD, LHX3, MAGEL2, NDNF, PROK2, PROKR2, RNF216, SEMA3A, SIM1, SOX10, SPRY4, TACR3, WDR11, ZRSR2
